# tricuspid valve regurgitation

Organism: Mus musculus
Source: Mouse Genome Informatics, Mammalian Phenotype annotations of single-gene genotypes

the backward reflux of blood through the tricuspid valve, due to insufficiency caused by disease, aging or congenital malformation

Genes whose perturbation gives this phenotype (2):
- Hey2 (hairy/enhancer-of-split related with YRPW motif 2): Hey2<tm1Kkb>/Hey2<tm1Kkb> PMID:15297376
- Klf3 (Kruppel-like transcription factor 3 (basic)): Klf3<Gt(XS0187)Wtsi>/Klf3<Gt(XS0187)Wtsi> PMID:23874215; Klf3<Gt(CH0516)Wtsi>/Klf3<Gt(CH0516)Wtsi> PMID:23874215

Identifier: MP:0006044
Synonyms: right atrioventricular valve insufficiency; right atrioventricular valve regurgitation; right AV valve insufficiency; right AV valve regurgitation; tricuspid regurgitation; tricuspid valve insufficiency
Parent terms: is a atrioventricular valve regurgitation
